GO0060513 prostatic bud formation
Mus musculus, miEAA, miRWalk GO mature

microRNAs (4):
mmu-miR-17-5p mmu-miR-203-3p mmu-miR-425-5p mmu-miR-92a-3p
